Organism: Rattus norvegicus
Source: Alliance of Genome Resources disease annotations
Evidence codes: IEA electronic annotation

Associated genes (1):
- Nags: implicated via orthology, IEA based on NAGS (Hsa)

Disease: N-acetylglutamate synthase deficiency
A urea cycle disorder characterized by accumulation of ammonia in the blood that has material basis in homozygous or compound heterozygous mutation in the NAGS gene on chromosome 17q21.31.
Identifier: DOID:0112258
Synonyms: hyperammonemia due to N-acetylglutamate synthase deficiency; hyperammonemia due to N-acetylglutamate synthetase deficiency; N-Acetyl Glutamate Synthetase Deficiency; N-acetylglutamate synthetase deficiency; NAGSD; NAGS deficiency
Parent terms: is a autosomal recessive disease; is a urea cycle disorder
